# RPS6KA6 (ribosomal protein S6 kinase A6)

Organism: Homo sapiens
Source: KEA3, STRING.bind library
Content: physical partners from STRING

Interacting proteins (11):
- AP2S1 (adaptor related protein complex 2 subunit sigma 1)
- RPS6KA3 (ribosomal protein S6 kinase A3)
- AP2M1 (adaptor related protein complex 2 subunit mu 1)
- SH3GL2 (SH3 domain containing GRB2 like 2, endophilin A1)
- CLTA (clathrin light chain A)
- CLTC (clathrin heavy chain)
- AP2A2 (adaptor related protein complex 2 subunit alpha 2)
- AP2A1 (adaptor related protein complex 2 subunit alpha 1)
- AP2B1 (adaptor related protein complex 2 subunit beta 1)
- L1CAM (L1 cell adhesion molecule)
- CDC37 (cell division cycle 37, HSP90 cochaperone)
